# CLOCK (clock circadian regulator)

Organism: Homo sapiens
Source: ChEA3 tissue library, liver
Content: genes co-expressed with the factor in samples of this tissue

Co-expressed genes (300):
NF1, AFF4, VPS13D, FRS2, DICER1, LPP, BMPR2, AKAP11, WASHC4, BLTP1, PCNX1, PIK3C2A, DMXL1, KIF1B, WDFY3, SPG11, PURA, FHIP2A, RELCH, MON2, RNF111, LATS1, AAK1, SULT1B1, APPBP2,
RC3H1, ATXN1, ZBTB41, MED13, SECISBP2L, SETD7, ANKRD50, SETBP1, ASH1L, SCAF11, GOLGB1, ARFGEF2, SETX, ARHGEF12, DST, AP1G1, USO1, VPS13C, OTUD4, LMBRD2, UBE3A, NHLRC2, ATP13A3, ZFYVE16, BTBD7,
MRTFB, HMCN1, ZNF407, USP34, ZDHHC21, MKLN1, SLC16A7, UBR3, MAP3K2, CHD9, ANKRD17, QKI, SHPRH, YTHDC2, USP53, EDEM3, BIRC6, NOTCH2, FNDC3B, MAN1A2, MAGI3, PJA2, ELK4, LTN1, XRN1,
ECPAS, TASOR2, FEM1B, AGO3, DOP1A, BLTP3B, NBEAL1, DOCK1, PHC3, ZNF106, UHMK1, MCC, NCKAP1, BPNT2, RICTOR, PAK2, TMED7, SNX13, CDC42BPA, PTAR1, ERBIN, REV3L, MIB1, LMAN1, ARFGEF1,
PANK3, ZBED6, USP45, MTMR9, ZMYND11, HIPK3, HIPK2, ATG2B, ZMYM2, SETD2, RALGAPA1, ZYG11B, USP9X, TNKS, SEC24D, CC2D2A, USF3, ZBTB37, TMEM131, INTS6, ZZZ3, CAPN7, TRAPPC8, APC, TJP1,
KPNA4, CCDC186, RC3H2, ITSN1, PUM2, BRD10, CAMSAP2, PDS5A, LRP6, KMT2C, TMEM33, RUFY3, ZNF609, CUL3, ADGRL2, EDEM1, RAB3GAP2, RABEP1, MED13L, DDI2, FRK, SCAF8, ARID2, IL6ST, LNPEP,
FNDC3A, SLC35F5, STAM2, ATR, USP38, ZNF217, PBRM1, TCF12, CACUL1, EEA1, LCOR, ZNF292, ZMYM4, IPO8, LNPK, PPP1R12B, MYCBP2, PGAP1, IDE, TRIP12, TRAPPC11, PTPRK, SMAD4, LRRTM2, WDR7,
RALGAPB, UFL1, PCDHGA9, SLC30A7, DOCK7, IREB2, DCAF10, MAP4K3, TTC3, PEAK1, SLK, MIGA1, CLN5, DNAJB14, RAPGEF6, NSD1, ZNF148, PRR14L, DLG1, ZNF638, SFT2D2, TENT4B, ZBTB20, ZBTB11, TBCK,
MED23, STAT3, ERCC6L2, FNIP1, BPTF, ENTPD7, ZNF264, SBF2, RALGAPA2, DPP8, RAB11FIP1P1, SYNJ1, ZNF460, PTPN11, EVI5, TMEM106B, FAT4, UBE4B, TRIP11, MAN2A1, APBB2, TRPM7, ZDBF2, MCFD2, DOCK4,
ERC1, UBE4A, PDLIM5, NDUFS1, INTU, TNRC6B, ATRX, VPS13B, KIAA0232, KIF16B, RNF169, CLASP2, MYSM1, SPAG9, PIK3C3, KPNA1, AASDH, LAMA2, GOLGA4, ZNF236, GSK3B, PKN2, MTX3, MEF2A, SMAD5,
BRWD1, FBXW2, SLC4A7, SPTBN1, CAND1, FRYL, FBXO28, ZNF621, TRIM2, ARHGAP21, SLF2, USP47, PCM1, C5orf24, KDM5A, IBTK, ARID1B, EFR3A, ARHGAP35, REST, WWC2, ZNF37A, SKIC3, MAPK8, ITGA1,
CFAP69, FBXO11, KATNAL1, TMEM182, MFAP3, MYO1B, RASAL2, NCOA3, ZNF654, KAT6A, ABCA1, PREPL, WDR19, SPCS3, CHM, ATF2, SEC23IP, PFN1P2, PRKD3, NAALADL2, RBMS3, SYNE2, PRDM2, ZNF652, USP8
